# HMGN5

Organism: Homo sapiens
Source: Harmonizome dataset Pathway Commons Protein-Protein Interactions
Set type: interacting protein
Association: protein-protein associations from low-throughput or high-throughput protein-protein interaction data
Measurement: association by data aggregation

high mobility group nucleosome binding domain 5. This gene encodes a nuclear protein with similarities to the high mobility group proteins, HMG14 and HMG17, which suggests that this protein may function as a nucleosomal binding and transcriptional activating protein. [provided by RefSeq, Sep 2009] (NCBI Entrez Gene Database, 79366)

Genes (63):
PCGF2, PHC2, MOV10, KRI1, CSNK2A1, OGA, DIMT1, NOP2, RNF2, YTHDC2, PCGF5, UBC, EP300, ILF3, CSNK2B, PPAN, LTV1, ILF2, YBX3, NPM1, RING1, PDCD11, NUCLEOLIN, BCLAF1, ALYREF,
CBX8, BMI1, FBL, NBN, STAU1, CDK1, IGF2BP2, ZNF717, GTPBP4, KIF20B, RACK1, H2BC1, H2BC3, AURKB, TSR1, ZCCHC3, IGF2BP1, ESCO2, CDK2, DGKZ, CHAMP1, PCGF6, NFIL3, ZFR, PUM3,
SPAG9, SUMO2, H4C6, PCGF1, IGF2BP3, PCGF3, HLF, UBR1, LIG3, SETD2, H2AC4, YBX1, KRR1

Link: http://www.ncbi.nlm.nih.gov/gene/79366
